# nymph

Organism: Homo sapiens
Source: Harmonizome dataset TISSUES Text-mining Tissue Protein Expression Evidence Scores
Set type: tissue
Association: protein-tissue associations from automated text-mining of biomedical literature
Measurement: association by text-mining

Any of various immature insects; especially: a larva of an insect (as a grasshopper, true bug, or mayfly) with incomplete metamorphosis that differs from the imago especially in size and in its incompletely developed wings and genitalia. (BRENDA Tissue and Enzyme Source Ontology, BTO_0000954)

Genes (169):
PIGY, RPA4, PARVA, RGMB, BOLL, FABP9, CLK1, ADAD1, RPL18, FAR2, SFI1, CST4, HPGDS, CYTIP, BAIAP2, DLD, MRPL13, KDM1B, PFDN5, LGI3, STAB2, NAALAD2, CYP20A1, TREH, CILK1,
TUBA4A, CLPX, TARS2, STX5, CNGA1, NDC1, COLQ, BRD1, RPS18P12, SDHA, RPS18, TBX22, MAP3K20, CROCC, RBM4, RRM2, BYSL, ZC3HC1, SERPINB1, IFITM2, PIF1, ZCCHC7, PGD, CST1, STRBP,
TUBA1C, HSPD1, AADACL3, DICER1, RAF1, TCN2, TUBE1, STIL, THEM5, SUB1, RPL32, PLEC, IMPACT, MT-ATP8, IGLV3-9, ZNF224, PRSS3, EEF1A1P6, CES1, CPD, UAP1, TPR, DEFB103A, CYCS, CS,
MAD2L2, NKX2-1, ALLC, PHF20, CES2, DYNC1I2, LYZ, TMEM245, EEF1A1, PHLPP1, DEFB103B, MRC1, CCL11, ACO2, RPL13A, TUB, ARHGEF7, NADK, FEV, SHKBP1, GPR83, CSTA, HNRNPU, LIX1, LAP3,
USP9X, MRS2, PTGFR, CAND2, TARS1, CAT, LGMN, RRAS, CD3E, LOXL1, GET4, RHOA, ACOX1, TIMELESS, NGDN, LXN, PEG10, WIPF2, IFNG, ACHE, KDM1A, PPIF, GUK1, IL4, LMX1B,
TERF1, ASL, MDH2, PCSK6, RAP1A, GAPDH, CTSL, ALB, PARK7, MDH1, SCG5, LIG1, RHAG, GAN, DNAJB1, PDSS1, CA6, PYCR1, RRM1, TNFRSF14, GPANK1, F10, SOD2, GOLPH3, GSTA3,
GSTA4, GSTA2, MGAM, GSTA1, LIG4, HTRA1, TRPV6, NHERF1, EPGN, LRPAP1, CTSS, EBF1, PRKAR1A, TP63, PREP, TBP, PPT1, TPM3, LIG3
